Organism: Candida albicans SC5314
Source: Gene Ontology annotations
Aspect: biological process
Evidence codes: IBA biological aspect of ancestor

Genes annotated directly (3):
- CAALFM_C107440WA (uncharacterized protein): involved in, IBA
- CAALFM_C307430WA (acid phosphatase): involved in, IBA
- CAALFM_C600890WA (uncharacterized protein): involved in, IBA

GO term: intracellular sterol transport
The directed movement of sterols within cells.
Identifier: GO:0032366
Parent terms: is a sterol transport; is a intracellular lipid transport
